GO term: 2-(3-amino-3-carboxypropyl)histidine synthase complex
Species: Drosophila melanogaster
Database: Gene Ontology annotations
Description: A protein complex capable of catalysing the transfer of the 3-amino-3-carboxypropyl group from S-adenosyl-L-methionine (SAM) to the histidine residue of translation elongation factor 2 (EF2), which is the first step in the biosynthesis of diphthamide. The complex is a Dph2 homodimer in archaea and a Dph1-Dph2 heterodimer in eukaryotes.
Identifier: GO:0120513
Synonyms: Dph1-Dph2 complex
Parent terms: is a transferase complex
Aspect: cellular component
Evidence codes: ISS sequence or structural similarity

Genes annotated directly (2):
- Dph1 (Diphthamide biosynthesis 1): part of, ISS
- Dph2 (Diphthamide biosynthesis 2): part of, ISS
